DNA-dependent DNA replication maintenance of fidelity (GO:0045005)
Drosophila melanogaster, FlyEnrichr library GO Biological Process 2018

Set type: genes annotated to a Gene Ontology biological process

Genes (13):
Blm, Brca2, CG10336, CG14803, Marcal1, mms4, Msh6, PolD1, PolE1, spel1, tim, timeout, WRNexo
